Organism: Mus musculus
Source: miEAA, NPInter mature

microRNAs (33):
mmu-miR-295-3p, mmu-miR-497a-5p, mmu-miR-539-3p, mmu-miR-20a-5p, mmu-miR-15a-5p, mmu-miR-15b-5p, mmu-miR-322-5p, mmu-miR-142a-3p, mmu-miR-291a-3p, mmu-miR-129-2-3p, mmu-miR-6353, mmu-miR-193a-3p, mmu-miR-1907, mmu-miR-503-5p, mmu-miR-6342, mmu-miR-16-5p, mmu-miR-6419, mmu-miR-340-5p, mmu-miR-93-5p, mmu-miR-6383, mmu-miR-107-3p, mmu-miR-17-5p, mmu-miR-195a-5p, mmu-miR-103-3p, mmu-miR-302d-3p,
mmu-miR-495-3p, mmu-miR-449c-5p, mmu-miR-1192, mmu-miR-381-3p, mmu-miR-294-3p, mmu-miR-302c-3p, mmu-miR-302b-3p, mmu-miR-193b-3p

microRNA set: Fopnl
